Organism: Danio rerio
Source: Alliance of Genome Resources disease annotations
Evidence codes: IEA electronic annotation

Associated genes (1):
- gabra2a (gamma-aminobutyric acid type A receptor subunit alpha2a): implicated via orthology, IEA based on GABRA2 (Hsa)

Disease: developmental and epileptic encephalopathy 78
A developmental and epileptic encephalopathy characterized by onset in the first days or weeks of life of refractory seizures followed by severely impaired intellectual development that has material basis in heterozygous mutation in the GABRA2 gene on chromosome 4p12.
Identifier: DOID:0112214
Synonyms: DEE78; early infantile epileptic encephalopathy 78; EIEE78
Parent terms: is a early infantile epileptic encephalopathy; is a autosomal dominant disease; is a developmental and epileptic encephalopathy
